Organism: Homo sapiens
Source: Rat Genome Database disease ontology annotations
Evidence codes: IAGP association of genotype and phenotype

Genes annotated directly (1):
- TERT (telomerase reverse transcriptase): IAGP from ClinVar PMID:24033266

Disease: diffuse pulmonary fibrosis
A pulmonary fibrosis that is characterized by diffuse destruction, scarring, and thickening of the lung parenchyma in a usual interstitial pneumonia pattern, eventually causing architectural distortion and honeycombing, has symptom progressive shortness of breath, fatigue, and chronic cough, possibly has material basis in exposure to certain chemicals, autoimmune conditions, and radiation.
Identifier: DOID:5641
Synonyms: DIFFUSE INTERSTITIAL PULMONARY FIBROSIS
Parent terms: is a pulmonary fibrosis
